# metalloexopeptidase activity

Organism: Candidozyma auris
Source: Gene Ontology annotations
Aspect: molecular function
Evidence codes: IEA electronic annotation

Catalysis of the hydrolysis of a peptide bond not more than three residues from the N- or C-terminus of a polypeptide chain by a mechanism in which water acts as a nucleophile, one or two metal ions hold the water molecule in place, and charged amino acid side chains are ligands for the metal ions.

Genes annotated directly: enables, IEA (6):
- CJI97_002588
- B9J08_005088
- CJI97_003840
- B9J08_001506
- B9J08_005184
- B9J08_003662

Further genes annotated to more specific terms (9):
- B9J08_000216
- B9J08_000251
- B9J08_001402
- B9J08_001642
- B9J08_002272
- B9J08_004526
- B9J08_004854
- B9J08_005446
- CJI97_004926

Identifier: GO:0008235
Parent terms: is a metallopeptidase activity; is a exopeptidase activity
Child terms with annotated genes: metallocarboxypeptidase activity (4); metalloaminopeptidase activity (5)
